Organism: Homo sapiens
Source: Harmonizome dataset HMDB Metabolites of Enzymes
Set type: metabolite
Association: protein-metabolite associations by manual literature curation
Measurement: association by literature curation

Genes (77):
LPCAT2, PLA2G2C, ATP8B2, PLA2G4D, PEBP4, PLA2G6, PLA2G5, ATP8A1, PLD6, PEBP1, PLA2G2D, PLSCR4, PLD2, SCGB1A1, PLSCR5, BDH1, PLA2G12A, PITPNM1, LPCAT1, SGMS1, PLA2G15, PLD1, CEPT1, ARFGAP1, PLA2G4A,
ATP11A, PCYT1B, PEMT, LPCAT3, PITPNM2, ATP10B, PLA2G2A, ATP8A2, PTDSS1, PLA2G4F, PLCD3, CLC, MOGAT2, PLA2G3, PNPLA6, LYPLA1, ATP11C, PLA2G2F, CHPT1, SGMS2, ATP9A, PCYT1A, PLSCR1, PLA2G10, PLB1,
PLD3, PLSCR3, PLA2G2E, CHKA, PCTP, PITPNA, PLA2G4B, ATP10D, PLSCR2, ATP8B1, LCAT, ATP11B, PITPNM3, LYPLA2, ABCB4, APOA5, PLA2G12B, PLA2G4C, LRAT, PLD4, ATP10A, PITPNB, ATP8B4, PLA2G4E, PLTP,
PLA2G1B, ATP8B3

Set: PC(18:1(11Z)/P-18:1(11Z))
Link: http://www.hmdb.ca/metabolites/HMDB08095
